Organism: Dictyostelium discoideum
Source: Gene Ontology annotations
Aspect: biological process
Evidence codes: IBA biological aspect of ancestor

Genes annotated directly (1):
- DDB_G0290985 (hypothetical protein): involved in, IBA

GO term: entrainment of circadian clock by photoperiod
The synchronization of a circadian rhythm to photoperiod, the intermittent cycle of light (day) and dark (night).
Identifier: GO:0043153
Synonyms: photoentrainment of circadian clock
Parent terms: is a photoperiodism; is a entrainment of circadian clock
